BIOCARTA_CPSF_PATHWAY
Mus musculus, MSigDB 2026.2.Mm, BioCarta pathways

Polyadenylation of mRNA

Members (6):
Cpsf1, Cpsf3, Cstf1, Cstf3, Pabpn1, Papola
